Organism: Homo sapiens
Source: Enrichr library GO Biological Process 2026
Set type: genes annotated to a Gene Ontology biological process
Resource: http://www.geneontology.org/

Genes (65):
- LEPR (leptin receptor)
- IL36R (interleukin 36 receptor)
- CD6 (CD6 molecule)
- ZC3H12A (zinc finger CCCH-type containing 12A)
- IL36G (interleukin 36 gamma)
- ADCY7 (adenylate cyclase 7)
- ABCD2 (ATP binding cassette subfamily D member 2)
- PYCARD (PYD and CARD domain containing)
- MEFV (MEFV innate immunity regulator, pyrin)
- IL17RE (interleukin 17 receptor E)
- IL36B (interleukin 36 beta)
- PPARA (peroxisome proliferator activated receptor alpha)
- NOS2 (nitric oxide synthase 2)
- GBP5 (guanylate binding protein 5)
- HIF1A (hypoxia inducible factor 1 subunit alpha)
- IKBKB (inhibitor of nuclear factor kappa B kinase subunit beta)
- NFKB1 (nuclear factor kappa B subunit 1)
- XBP1 (X-box binding protein 1)
- IL17D (interleukin 17D)
- MACIR (macrophage immunometabolism regulator)
- PER1 (period circadian regulator 1)
- APPL1 (adaptor protein, phosphotyrosine interacting with PH domain and leucine zipper 1)
- SIRPA (signal regulatory protein alpha)
- NFKBIA (NFKB inhibitor alpha)
- MAPK9 (mitogen-activated protein kinase 9)
- ALOX5 (arachidonate 5-lipoxygenase)
- TREM2 (triggering receptor expressed on myeloid cells 2)
- LILRB4 (leukocyte immunoglobulin like receptor B4)
- PSG9 (pregnancy specific beta-1-glycoprotein 9)
- F2 (coagulation factor II, thrombin)
- IL17REL (interleukin 17 receptor E like)
- MYD88 (MYD88 innate immune signal transduction adaptor)
- HMOX1 (heme oxygenase 1)
- TLR6 (toll like receptor 6)
- TNF (tumor necrosis factor)
- NOD2 (nucleotide binding oligomerization domain containing 2)
- APOD (apolipoprotein D)
- NLRP7 (NLR family pyrin domain containing 7)
- IRF3 (interferon regulatory factor 3)
- STAT3 (signal transducer and activator of transcription 3)
- JAK2 (Janus kinase 2)
- IL17RA (interleukin 17 receptor A)
- CHRNA7 (cholinergic receptor nicotinic alpha 7 subunit)
- IL17RC (interleukin 17 receptor C)
- CHID1 (chitinase domain containing 1)
- PRKCA (protein kinase C alpha)
- LEP (leptin)
- CARD9 (caspase recruitment domain family member 9)
- IL17A (interleukin 17A)
- IL17RB (interleukin 17 receptor B)
- IL36A (interleukin 36 alpha)
- RELA (RELA proto-oncogene, NF-kB subunit)
- IL1RAP (interleukin 1 receptor accessory protein)
- TLR4 (toll like receptor 4)
- ZFP36 (ZFP36 zinc finger CCCH-type)
- NLRC3 (NLR family CARD domain containing 3)
- MAPK14 (mitogen-activated protein kinase 14)
- APPL2 (adaptor protein, phosphotyrosine interacting with PH domain and leucine zipper 2)
- CUEDC2 (CUE domain containing 2)
- ABCD1 (ATP binding cassette subfamily D member 1)
- CLEC7A (C-type lectin domain containing 7A)
- EXTL3 (exostosin like glycosyltransferase 3)
- PDCD4 (programmed cell death 4)
- IL6 (interleukin 6)
- TICAM1 (TIR domain containing adaptor molecule 1)

Gene set: Regulation of Cytokine Production Involved in Inflammatory Response (GO:1900015)
